Mycoplasma capricolum subsp. capricolum ATCC 27343: curated Gene Ontology annotations
Source: UniProt-GOA
Evidence codes: EXP inferred from experiment; ISS sequence or structural similarity

glycerol metabolic process (biological process, GO:0006071)
- glpK (Glycerol kinase): involved in, ISS

3'-5' DNA helicase activity (molecular function, GO:0043138)
- pcrA (ATP-dependent DNA helicase PcrA): enables, ISS

ATP hydrolysis activity (molecular function, GO:0016887)
- pcrA: enables, ISS

glycerol kinase activity (molecular function, GO:0004370)
- glpK: enables, ISS

glycine-tRNA ligase activity (molecular function, GO:0004820)
- glyQS (Glycine--tRNA ligase): enables, ISS

phosphoenolpyruvate-protein phosphotransferase activity (molecular function, GO:0008965)
- ptsI (Phosphoenolpyruvate-protein phosphotransferase): enables, ISS

protein dimerization activity (molecular function, GO:0046983)
- glyQS: enables, ISS

cytoplasm (cellular component, GO:0005737)
- dnaN (Beta sliding clamp): located in, ISS

plasma membrane (cellular component, GO:0005886)
- dnaA (Chromosomal replication initiator protein DnaA): located in, EXP PMID:9170268
